Organism: Saccharomyces cerevisiae S288C
Source: Alliance of Genome Resources disease annotations
Evidence codes: IEA electronic annotation

Associated genes (3):
- BOR1 (Bor1p): marker via orthology, IEA based on Slc4a1 (Rno)
- MEP2 (ammonium permease MEP2): marker via orthology, IEA based on Rhcg (Rno)
- MYO1 (myosin 1): marker via orthology, IEA based on Myh9 (Rno)

Further genes annotated to more specific terms (13):
LSC1, GPH1, ISU1, AQY1, BCS1, YLL053C, MPC1, LPD1, MZM1, ISU2, MRPS16, TRM5, PET9

Disease: metabolic acidosis
An acquired metabolic disease that characterized by excessive production of acid.
Identifier: DOID:0050758
Synonyms: metabolic acidoses
Parent terms: is a acquired metabolic disease; is a Acidoses
Child terms with annotated genes: diabetic ketoacidosis (2); lactic acidosis (11)
